Gene set: abnormality of the cerebral white matter
Species: Homo sapiens
Database: Harmonizome dataset GWASdb SNP-Phenotype Associations
Description: An abnormality of the cerebral white matter. (Human Phenotype Ontology, HP_0002500)
Link: http://jjwanglab.org/gwasdb/gwasdb2/gwasdb2/go_trait/HP:0002500
Set type: phenotype
Association: gene-phenotype associations by manual GWAS curation
Measurement: genetic association by data aggregation from genome-wide association and other genetic association studies

Genes (204):
TRIM65, ADAMTS18, ADAMTS9-AS2, EPS15L1, CAMK2D, TRIM47, LPP, CRBN, KIAA1549, CYP4Z2P, SYN2, CYP4B1, ITGA9, PDZD2, LRRC4C, DNAH9, LOC100288728, RBFOX1, GLRX3, MYO7B, TRIM67, RNF144B, WBP2, FHIT, ERCC6,
LOC100505841, SEMA6D, LRFN2, PMEL, LOC100128714, LIMS2, IL21R, ADAMTS16, PPP1R16B, DOK6, CARS1, STX8, LOC646730, KDM4C, CDH13, EEPD1, UNQ6494, TEX41, BAZ1A, SLC35F3, GMDS, CCDC7, CD226, SLC8B1, TPCN1,
NAP1L4, PLCB1, FRMD4A, GPC5, AGBL1, LIMCH1, TAFA2, ACADSB, FGD4, ITGB1, BCKDHB, SOBP, FCHSD2, ESRRG, NUDT1, PIK3C2G, TET3, ENOX1, CCDC125, PRKG1, SERINC5, CDK14, RAB20, CELSR1, BIN1,
ERC2, NEB, MFSD12, LGALS9, LRP1B, CACNB2, RIF1, ZNF264, NPAS3, LSP1, CDK2, SOX5, TSEN15, ANKRD33B, MACROD2, RORA, LRIG1, HS6ST3, COBL, DLGAP1, MGST2, TCERG1L, ARK2C, XKR4, MEIS2,
DOCK1, TGFBR3, ZFYVE28, DPP10, ADCY2, SHISA6, SLC9A2, TENM4, OR1D2, CTBP2, CORIN, MYOC, ACSL1, RMDN2, DMGDH, LNX1, FLJ40288, CCDC60, PDCD11, SYN3, ZC3H6, DHX29, DACH1, TSPOAP1, TTLL9,
SPAG16, SDK1, RAB5B, KLB, CCDC102B, SH3BP1, TMEM181, ZNF804A, MSRA, DAP, DNAH5, PTPRM, DTNB, SENP7, GLB1, ACSM5, CCDC40, PTCH1, FTSJ3, PSMC5, FBXO10, SGPP2, SETBP1, FBXO5, SACM1L,
PDE11A, EFCAB11, NFIB, FBF1, MRPL38, NT5C2, PMF1, UNC13D, COL25A1, MTHFD1, PTGDR, ACOX1, CALHM1, AMZ2P1, TRPM1, PRDM16, PPP1R36, CNNM2, CHL1, LEPROTL1, FOXP2, XPNPEP1, CNTNAP2, PITRM1, IGSF21,
KIRREL3, LOC285692, DHX57, GEMIN6, MAP3K1, APBB2, SLC25A44, GNG12, ICA1L, GNA13, KCNK2, NCOA2, PPM1H, CALCRL, FHOD3, PTPRZ1, PCGF6, MYO6, PRKAB1, COLGALT2, SH3PXD2A, SRSF7, LRRTM4, CARF, AK9,
EFEMP1, GALM, WASF3, RHBDD1
